# STRN

Organism: Homo sapiens
Source: Enrichr library BioPlex 2017
Set type: proteins that physically interact with the named protein or belong to its complex
Resource: http://bioplex.hms.harvard.edu/

Genes (18):
EXOC1, LRRCC1, LYPD3, NHSL2, NR1H3, PDCD10, PLP1, PPP2CB, PRDM14, PRPF19, PSMC5, SNX24, SPINK2, STK25, TNFRSF1A, TRAF3IP3, ZNF331, ZNF550
